Relations of Homo sapiens PPY2P in MSigDB transcription factor motif sets, through Pathway Commons

PPY2P has its expression controlled by MAZ; ZEB1.